Trophoblastic tumor placental site
Homo sapiens, Enrichr library Rare Diseases GeneRIF Gene Lists

Set type: genes associated with a disease
Resource: https://www.ncbi.nlm.nih.gov/gene/about-generif

Genes (40):
ABCB5, ADAMTS4, ADAMTS5, ASCL2, CD274, CDKN1C, CDKN2A, CEACAM5, CEBPB, CGA, CGB5, CNN3, CSH1, CTNNB1, DIO2, EGF, ENG, ESR1, ETS2, FASN, FOXF1, GATA3, GKN1, GPC3, H19,
HIF1A, HPSE, HSD3B1, ID1, IDO1, LEP, PAK1, POU5F1, PSCA, SALL4, SP1, STARD7, STAT3, TCF7L2, TP63
